glycerol-3-phosphate dehydrogenase [NAD(P)+] activity
Macaca mulatta, Gene Ontology annotations

Catalysis of the reaction: sn-glycerol 3-phosphate + NAD(P)+ = glycerone phosphate + NAD(P)H + H+.

Identifier: GO:0047952
Synonyms: glycerol phosphate dehydrogenase (nicotinamide adenine dinucleotide (phosphate)) activity; glycerol-3-phosphate dehydrogenase (NAD(P)+) activity
Parent terms: is a oxidoreductase activity, acting on the CH-OH group of donors, NAD or NADP as acceptor
Child terms with annotated genes: glycerol-3-phosphate dehydrogenase (NAD+) activity (2)
Aspect: molecular function
Evidence codes: IBA biological aspect of ancestor; IEA electronic annotation

Genes annotated directly (1):
- GPD1 (glycerol-3-phosphate dehydrogenase 1): enables, IBA; IEA

Shown not to apply (1):
- GPD1L (glycerol-3-phosphate dehydrogenase 1 like)

Further genes annotated to more specific terms (1):
- GPD1L (glycerol-3-phosphate dehydrogenase 1 like)
